Organism: Homo sapiens
Source: ChEA3 tissue library, prostate
Content: genes co-expressed with the factor in samples of this tissue

Co-expressed genes (300):
YAE1 PINX1 ZKSCAN4 TTC1 R3HCC1 ZBED8L THAP1 KATNA1 NDUFAF4 LAMTOR4 BNIP1 TMEM242 UFSP1 LANCL2 RNF113A MRM2 ZNF815P ATP6V1F MRPL32 MAD2L1BP SMIM20 RP11-111K18.1 SAP18 PCMT1 PYM1
MRPS18A SMN1 POLR2J PSMC2 RPS20 TMEM60 RPL26L1 C11orf98 FARS2 KGD4 PMS2P1 C10orf88 HSF2 SMIM19 PEX39 IK FAM220A FKBPL WDR46 RIOK2 ATP6V1G2 RBM4 MRPL2 ZNF212 MRPL18
RPS12 GPANK1 MRPL22 MALSU1 RPP21 ZNF622 NDUFA8 LRRC73 COPS4 COXFA4 APOM SF3B5 C19orf38 ATP5MF DBR1 RPL24 CDKN2AIP CTC-487M23.8 PMS2P5 NRF1 ZUP1 ELP3 MRPL9 NDUFS4 HARS2
SF3B6 PFDN6 FMC1 ZMAT2 MPC1 SIRAL1 RNF146 PSMB1 DCPH1 METTL18 SDHAF3 DDX1 PDRG1 STBD1 TOMM7 BUD31 MRPS18B TOMM6 PSMA4 ORC5 NAT1 ABT1 SSBP1 GOLGA7 DPY30
ZC3HC1 NDUFB2 TYW1 NGDN TTC9C TPI1P2 C6orf136 RARS1 RPS23 DCTN6 BRF2 CCDC126 NDUFA2 RP4-756H11.5 TMEM120A PSMC4 CCDC167 ARV1 RPP25L GTF2IRD1P1 RPS14 ZCCHC10 NSMCE3 RPSAP9 MRPL15
CUL1 NUBP1 MTRES1 TBCA PMS2P7 DAXX ARF5 ZNHIT2 PDCD2L HINT1 RP11-521C10.1 MED19 SSC4D C5orf15 TBL2 SAMTOR COPS9 MRPL35 EEF1B2 SNX2 DYNLL1 IRF5 SDE2 ATP6V1B2 THAP9
AIMP2 CHCHD2 POP7 TAF7 RASSF1 MRPL58 RPL10A TTI2 VDAC3 DCTN3 WDR53 ARL3 LMAN2 ATP6V0E1 SMIM30 MRPS17 MED10 ZNF232 PSMG3 FIG4 CUTA BRIX1 GTF2H2C_2 AKIP1 RPL27
RPL6 VPS72 CCDC28A AL358852.1 NDUFA12 SPRTN ZNF467 UQCC4 DPCD ASF1A PSMC1 XTBD1 BTF3 EEFSEC UQCRQ DTNBP1 ZNF79 SNX3 CLP1 HARS1 FMC1-LUC7L2 TRMT10A RTN4IP1 COQ3 MRPS24
MRPL1 NELFE NDUFC1 RPL8 INTS12 COA6 ZBTB9 FAM50B DNAJA2 REXO4 MRPS18C SWI5 NDUFB9 COX6B1 FAM241B WBP1LP2 TMA7 ALKBH1 USP39 ABRAXAS2 YJU2 TBCC CHMP7 ASS1P12 PFDN2
MRPL51 PPP1R35 SMIM29 PELO GYG1 EID2 RP11-490G8.1 CHMP5 TMEM14C KANSL2 OPN1SW SMN2 PRRT1 EMC7 RNF5 AEN TIMM23 TIMMDC1 CBX8 ZSCAN9 ARPC1A TACO1 MRPL33 FAU TALDO1
DDX31 LSM5 SNRPC RNF34 NOAZFP CCDC121 SNW1 PPP3CC RNF7 CPSF4 ATPSCKMT METTL5 CDC23 POLR2H MRPL36 RPS18 PMPCB STYXL1 C8orf48 NIFK PLRG1 PMS2P2 ANKMY2 CDK7 RRAGA
MRPS33 RINT1 TMEM243 SLC18B1 CPSF3 ENDOG SLC25A4 VIPAS39 EIF4H ARMC2 DNAJA1 UQCR11 UBAP1 IRX2-DT KIAA1586 GPKOW ATRAID RPL35 DNAJC19 RUVBL1 AATF MAIP1 RPL19 VPS37D RMND1

Transcription factor: ZSCAN21 (zinc finger and SCAN domain containing 21)
